Pathway: Pyruvate Dehydrogenase Complex Deficiency
Species: Rattus norvegicus
Database: PathWhiz, Enrichment Map gene sets
Identifier: PW000117
Note: members projected from human orthologs

Genes (18):
- Glo1 (glyoxalase 1)
- Pdhb (pyruvate dehydrogenase E1 subunit beta)
- Dlat (dihydrolipoamide S-acetyltransferase)
- Acaca (acetyl-CoA carboxylase alpha)
- Hagh (hydroxyacyl glutathione hydrolase)
- Ldhd (lactate dehydrogenase D)
- Aldh2 (aldehyde dehydrogenase 2 family member)
- Acot12 (acyl-CoA thioesterase 12)
- Akr1b1 (aldo-keto reductase family 1 member B1)
- Pck1 (phosphoenolpyruvate carboxykinase 1)
- Acss2 (acyl-CoA synthetase short-chain family member 2)
- Acat1 (acetyl-CoA acetyltransferase 1)
- Acyp1 (acylphosphatase 1)
- Pklr (pyruvate kinase L/R)
- Dld (dihydrolipoamide dehydrogenase)
- Grhpr (glyoxylate and hydroxypyruvate reductase)
- Mdh1 (malate dehydrogenase 1)
- Pc (pyruvate carboxylase)
